# frontotemporal dementia and/or amyotrophic lateral sclerosis 2

Organism: Danio rerio
Source: Alliance of Genome Resources disease annotations
Evidence codes: IEA electronic annotation

An amyotrophic lateral sclerosis that has material basis in mutation in the CHCHD10 gene on chromosome 22. It is characterized by adult onset of either frontotemporal dementia and/or amyotrophic lateral sclerosis.

Associated genes (2):
- chchd10 (coiled-coil-helix-coiled-coil-helix domain containing 10): implicated via orthology, IEA based on CHCHD10 (Hsa), Chchd2 (Dme), MIX17 (Sce)
- chchd2 (coiled-coil-helix-coiled-coil-helix domain containing 2): implicated via orthology, IEA based on CHCHD2 (Hsa), Chchd2 (Dme), MIX17 (Sce)

Identifier: DOID:0060214
Synonyms: FTDALS2
Parent terms: is a Frontotemporal Dementia and/or Amyotrophic Lateral Sclerosis
